TOR signaling
Candida parapsilosis CDC317, Gene Ontology annotations

The series of molecular signals mediated by TOR (Target of rapamycin) proteins, members of the phosphoinositide (PI) 3-kinase related kinase (PIKK) family that act as serine/threonine kinases in response to nutrient availability or growth factors.

Identifier: GO:0031929
Synonyms: target of rapamycin signaling pathway; target of rapamycin signalling pathway; TOR signal transduction; TOR signaling pathway; TOR signalling pathway
Parent terms: is a intracellular signal transduction
Child terms with annotated genes: TORC1 signaling (4); TORC2 signaling (1)
Aspect: biological process
Evidence codes: IEA electronic annotation

Genes annotated directly (3):
- KOG1 (ubiquitin-binding TORC1 subunit): acts upstream of or within, IEA
- TCO89 (Tco89p): acts upstream of or within, IEA
- TSC11 (TORC2 complex subunit): acts upstream of or within, IEA

Further genes annotated to more specific terms (4):
- SCH9 (serine/threonine protein kinase)
- CPAR2_301780 (putative protein kinase)
- CPAR2_205010 (TOR complex subunit)
- TOR1 (phosphatidylinositol kinase-related protein kinase)
